# RNA polymerase core enzyme binding (GO:0043175)

Organism: Caenorhabditis elegans
Source: WormEnrichr library Coexpression Predicted GO Molecular Function 2018
Set type: genes predicted for the term from their co-expression with genes already linked to it

Genes (41):
- adr-2 (Double-stranded RNA-specific adenosine deaminase adr-2)
- apc-11 (Anaphase-promoting complex subunit 11)
- ari-1.2 (RBR-type E3 ubiquitin transferase)
- bub-3 (Mitotic checkpoint protein bub-3)
- cdk-1 (Cyclin-dependent kinase 1)
- cdl-1 (Histone RNA hairpin-binding protein)
- crn-1 (Flap endonuclease 1)
- cyb-1 (G2/mitotic-specific cyclin-B1)
- dscc-1 (Sister chromatid cohesion protein DCC1)
- F56F11.4 (AAA+ ATPase domain-containing protein)
- flh-1 (FLYWCH transcription factor 1)
- hda-3 (Histone deacetylase)
- htz-1 (Histone H2A.V)
- K08E4.2 (Glycolipid transfer protein domain-containing protein)
- lin-53 (putative histone-binding protein lin-53)
- lin-54 (CRC domain-containing protein;Protein lin-54)
- mcm-10 (Protein MCM10 homolog)
- mdt-18 (Mediator of RNA polymerase II transcription subunit 18)
- mei-1 (Meiotic spindle formation protein mei-1)
- orc-2 (Origin recognition complex subunit 2)
- pap-1 (Poly(A) polymerase)
- pcn-1 (Proliferating cell nuclear antigen)
- pig-1 (Maternal embryonic leucine zipper kinase)
- pola-1 (DNA polymerase)
- pold-2 (putative DNA polymerase delta small subunit)
- prp-40 (Pre-mRNA-processing factor 40 homolog B;WW domain-containing protein ZK1098.1)
- ran-1 (GTP-binding nuclear protein ran-1)
- rbm-22 (Pre-mRNA-splicing factor RBM22)
- rfc-1 (Replication factor C subunit 1)
- rfc-3 (Replication factor C subunit 3)
- rpa-2 (Replication protein A C-terminal domain-containing protein)
- rsp-6 (putative splicing factor, arginine/serine-rich 6)
- sna-1 (Small Nuclear RNA (snRNA) Associated protein)
- snrp-3 (U1 small nuclear ribonucleoprotein C)
- ssup-72 (RNA polymerase II subunit A C-terminal domain phosphatase ssup-72)
- sut-6 (FHA domain-containing protein)
- T07F10.3 (RRM domain-containing protein)
- tba-1 (Tubulin alpha chain)
- tsp-12 (Tetraspanin-12)
- wdr-5.1 (WD repeat-containing protein wdr-5.1)
- zen-4 (Kinesin-like protein)
